GO term: SRP-dependent cotranslational protein targeting to membrane, translocation
Species: Mus musculus
Database: Gene Ontology annotations
Description: The process during cotranslational membrane targeting wherein proteins move across a membrane. SRP and its receptor initiate the transfer of the nascent chain across the endoplasmic reticulum (ER) membrane; they then dissociate from the chain, which is transferred to a set of transmembrane proteins, collectively called the translocon. Once the nascent chain translocon complex is assembled, the elongating chain passes directly from the large ribosomal subunit into the centers of the translocon, a protein-lined channel within the membrane. The growing chain is never exposed to the cytosol and does not fold until it reaches the ER lumen.
Identifier: GO:0006616
Synonyms: SRP-dependent cotranslational membrane targeting, translocation; SRP-dependent cotranslational protein-membrane targeting, translocation; translocation during SRP-dependent cotranslational protein targeting to membrane
Parent terms: is a intracellular protein transmembrane transport; part of SRP-dependent cotranslational protein targeting to membrane
Aspect: biological process
Evidence codes: IBA biological aspect of ancestor; IEA electronic annotation; ISO sequence orthology

Genes annotated directly (7):
- Sec61a1 (SEC61 translocon subunit alpha 1): involved in, IBA; IEA; ISO
- Sec61b (SEC61 translocon subunit beta): involved in, IBA; IEA; ISO
- Sec61g (SEC61 translocon subunit gamma): involved in, ISO
- Tram1 (translocating chain-associating membrane protein 1): involved in, IEA
- Tram1l1 (translocation associated membrane protein 1-like 1): involved in, IEA
- Tram2 (translocating chain-associating membrane protein 2): involved in, IEA
- Zfand2b (zinc finger, AN1 type domain 2B): acts upstream of or within, ISO

Genes annotated directly: involved in, IBA (4):
- Srp54c (signal recognition particle 54C)
- Srp54a (signal recognition particle 54A)
- Sec61a2 (SEC61 translocon subunit alpha 2)
- Srp14 (signal recognition particle 14)
